Organism: Mus musculus
Source: miEAA, miRTarBase mature

microRNAs (3):
mmu-miR-150-5p mmu-miR-540-3p mmu-miR-5127

microRNA set: Gm14430
